# hsa-miR-30c-2-3p

Organism: Homo sapiens
Source: Harmonizome dataset MiRTarBase microRNA Targets
Set type: microRNA
Association: target gene-microRNA associations from low-throughput or high-throughput microRNA targeting studies
Measurement: association by data aggregation

Genes (18):
- AP3S1 (adaptor related protein complex 3 subunit sigma 1)
- CHMP4C (charged multivesicular body protein 4C)
- CPSF7 (cleavage and polyadenylation specific factor 7)
- FDPS (farnesyl diphosphate synthase)
- HUWE1 (HECT, UBA and WWE domain containing E3 ubiquitin protein ligase 1)
- LONP2 (lon peptidase 2, peroxisomal)
- MARCKSL1 (MARCKS like 1)
- NONO (non-POU domain containing octamer binding)
- PDAP1 (PDGFA associated protein 1)
- PITPNB (phosphatidylinositol transfer protein beta)
- RAC3 (Rac family small GTPase 3)
- RACK1 (receptor for activated C kinase 1)
- SEC63 (SEC63 protein translocation regulator)
- SLC7A2 (solute carrier family 7 member 2)
- SMU1 (SMU1 DNA replication regulator and spliceosomal factor)
- TIMP3 (TIMP metallopeptidase inhibitor 3)
- TMX3 (thioredoxin related transmembrane protein 3)
- VAC14 (VAC14 component of PIKFYVE complex)

Link: http://mirtarbase.mbc.nctu.edu.tw/php/detail.php?mirtid=MIRT038686
